Organism: Rattus norvegicus
Source: Alliance of Genome Resources disease annotations
Evidence codes: IEA electronic annotation

Associated genes (3):
- Anxa11 (annexin A11): implicated via orthology, IEA based on ANXA11 (Hsa), AnxB11 (Dme), Anxa11 (Mmu)
- Anxa5 (annexin A5): implicated via orthology, IEA based on AnxB11 (Dme)
- Anxa7 (annexin A7): implicated via orthology, IEA based on AnxB11 (Dme)

Disease: amyotrophic lateral sclerosis type 23
An amyotrophic lateral sclerosis that has material basis in heterozygous mutation in the ANXA11 gene on chromosome 10q22.
Identifier: DOID:0080225
Synonyms: ALS23; amyotrophic lateral sclerosis 23
Parent terms: is a amyotrophic lateral sclerosis
